GO0014731 spectrin associated cytoskeleton
Mus musculus, miEAA, miRWalk GO mature

microRNAs (2):
- mmu-miR-181a-5p
- mmu-miR-9-5p
